MYH15
Homo sapiens, miEAA, miRTarBase mature

microRNAs (21):
- hsa-miR-7150
- hsa-miR-6861-5p
- hsa-miR-7161-3p
- hsa-miR-6888-5p
- hsa-miR-4736
- hsa-miR-3139
- hsa-miR-708-5p
- hsa-miR-326
- hsa-miR-617
- hsa-miR-6776-5p
- hsa-miR-4722-5p
- hsa-miR-330-5p
- hsa-miR-6077
- hsa-miR-4683
- hsa-miR-7-5p
- hsa-miR-4763-3p
- hsa-miR-6505-3p
- hsa-miR-4487
- hsa-miR-6868-5p
- hsa-miR-28-5p
- hsa-miR-1207-5p
